Gene list: Preosteoblast
Species: Homo sapiens
Database: Enrichr library Jensen TISSUES
Set type: genes or proteins expressed in a tissue or cell type
Resource: http://tissues.jensenlab.org/

Genes (31):
ACP5, BGLAP, BMP2, BMP3, BMP6, BMP7, COL1A1, CTNNB1, DKK1, DLX5, FGF13, FGF2, FGFR2, GDF2, HSA-MIR-1247-3P, IBSP, IGF1, MSX2, NOG, PTH, PTHLH, RUNX2, SOST, SP7, SPARC,
SPP1, SVEP1, TGFB1, TNFRSF11B, TNFSF11, VWC2
